Organism: Mus musculus
Source: Mouse Genome Informatics, Mammalian Phenotype annotations of single-gene genotypes

Genes whose perturbation gives this phenotype (1):
- Fshr (follicle stimulating hormone receptor): Fshr<tm1Saco>/Fshr<tm1Saco> PMID:9811848

Phenotype: increased gonadotroph cell number
greater number of the anterior pituitary cells that can produce both follicle stimulating hormone (FSH) and luteinizing hormone (LH)
Identifier: MP:0008334
Synonyms: gonadotrope hyperplasia; gonadotroph cell hyperplasia; gonadotroph hyperplasia; increased gonadotrope number; increased gonadotrophic hormone secreting cell number; increased LH-secreting cell number
Parent terms: is a abnormal gonadotroph morphology
